GO term: cardiolipin biosynthetic process
Species: Nakaseomyces glabratus CBS 138
Database: Gene Ontology annotations
Description: The chemical reactions and pathways resulting in the formation of cardiolipin, 1,3-bis(3-phosphatidyl)glycerol.
Identifier: GO:0032049
Parent terms: is a phosphatidylglycerol biosynthetic process; is a cardiolipin metabolic process
Aspect: biological process
Evidence codes: IEA electronic annotation; IGI genetic interaction; IMP mutant phenotype

Genes annotated directly (3):
- CAGL0G01925g: acts upstream of or within, IEA
- CAGL0G03861g: acts upstream of or within, IEA
- PGS1 (CDP-diacylglycerol--glycerol-3-phosphate 3-phosphatidyltransferase): acts upstream of or within, IMP PMID:18343926; IGI with SGD:S000000510 PMID:18343926; IEA
